Cell type: Neutrophils, Kidney
Species: Mus musculus
Database: singleCellBase
Papers: Single-cell transcriptomics of the Mouse kidney reveals potential cellular targets of kidney disease | Single-Cell RNA Sequencing Identifies Candidate Renal Resident Macrophage Gene Expression Signatures across Species | Only Hyperuricemia with Crystalluria, but not Asymptomatic Hyperuricemia, Drives Progression of Chronic Kidney Disease | Single cell transcriptomics of Mouse kidney transplants reveals a myeloid cell pathway for transplant rejection
Tissue: Kidney

Markers, PMID 29622724 (2):
- S100a8 (S100 calcium binding protein A8 (calgranulin A))
- S100a9 (S100 calcium binding protein A9 (calgranulin B))

Markers, PMID 30948627 (1):
Lcn2

Markers, PMID 32938648 (4):
- G0s2 (G0/G1 switch gene 2)
- Lcn2 (lipocalin 2)
- Ptprc (protein tyrosine phosphatase receptor type C)
- S100a8 (S100 calcium binding protein A8 (calgranulin A))

Markers, PMID 32970632 (3):
Retnlg, S100a8, S100a9
